Organism: Homo sapiens
Source: ChEA3 tissue library, innate immunity
Content: genes co-expressed with the factor in samples of this tissue

Co-expressed genes (300):
PBRM1, QSER1, PANK3, TAOK1, PPP1R12A, KIF5B, ZNF148, ZYG11B, UBR3, USP9X, APC, HECTD1, RALGAPA1, STRN, HOOK3, BLTP1, ZBTB41, RAB11FIP2, APPL1, CCDC88A, AGGF1, SLK, MTR, SLF2, ROCK2,
TULP4, ANKRD17, CAPN7, HEATR5A, TMOD3, ERBIN, CUL5, GOLGB1, ZNF106, AP1AR, TASOR, SNX13, SOS2, TNPO1, CPLANE1, ALMS1, MAN1A2, AKAP11, PARG, DNAJB14, EXOC5, ARFGEF1, LRRC58, MYO9A, EVI5,
PHF20L1, SBF2, GABPA, SMC5, CFAP97, GAS2L3, CRYBG3, TPR, PIK3C2A, LMBRD2, PRR14L, IMPACT, RIF1, ARB2A, ZBTB44, SLC25A46, MLLT10, USP34, HERC1, DPP8, HELZ, BDP1, SKIC3, RGPD8, PHF3,
MANEA, VPS13C, PJA2, LATS1, LTN1, SYNJ2BP, FAM20B, MACF1, AGTPBP1, MAN2A1, HIPK1, BIVM-ERCC5, PCMTD1, KMT2C, CSDE1, EIF4B, ROCK1, DCAF17, ZNF644, KTN1, PPP4R3B, SEL1L, TMEM106B, PPIP5K2, C2CD5,
CEP170, ARPP19, WDFY3, ZHX1, PRKAR1A, DOCK7, SETD2, KIAA1143, WDR44, DCP2, ITGB1, RABEP1, PIK3CA, FRYL, FRS2, CLTC, FAM199X, ATM, CCPG1, TMEM245, LZIC, BPNT2, AKAP9, PDS5A, RAD50,
USF3, ESCO1, REEP3, ARHGAP5, ZMYM4, SECISBP2L, ZNF518B, FEM1B, GCC2, MIGA1, ACBD5, SMARCAD1, G3BP2, NCOR1, ITPRID2, ABCD3, LPP, DPY19L4, NEK1, TMEM170B, TRIM23, ATP7A, SEC23A, IPMK, NF1,
MYCBP2, LNPEP, STAM2, PAK2, BRD10, CNOT6, CHD9, WNK1, BMPR2, CARNMT1, MIB1, SNAPC3, NR2C2, UBXN7, TTBK2, FER, TBL1XR1, ZZZ3, PTPN4, RLIM, ERCC6L2, NDUFS1, LNPK, NSD1, PUM2,
LGR4, RAB3GAP2, ASCC3, OPA1, CLOCK, HACD3, CCSAP, PIKFYVE, TAF1, AGO1, BBX, MLH3, RDX, AGPS, ACAP2, NHLRC2, CCDC47, ANKRD13C, TCF20, GPAM, SMAD5, SPAST, VPS35, LCORL, UBE3A,
ZNF91, XIAP, CLASP2, TMED7, RNF169, SP3, PLEKHA8, RALGAPB, DDX6, CKAP5, CAPRIN1, CANX, CHD6, TMED8, RNF38, FAM135A, MINDY2, PHC3, TRIP11, EXOC6, SCRN3, PHIP, TM9SF3, SORT1, RPE,
ACSL3, ZC3H6, PPP2R5E, RNF20, ZBTB37, TMX4, RAB23, DNAJC10, LRRC37A16P, ANKMY2, FGD4, UGGT1, DICER1, ERC1, EPS15, CALU, ZRANB1, RANBP2, GALNT1, RNF170, TMEM184C, VPS41, RAPGEF6, USP32, CYP51A1,
DHX36, DPY19L1, VPS13A, IBTK, USP48, CPSF2, ANKRD26, POMK, ZFR, UHMK1, PEX1, NEMF, VPS50, UBA6, NEK4, TNKS2, OSBPL9, SANBR, RPRD1A, PURA, GSK3B, CLCN3, LNX2, SPECC1, TMEM64,
CASP8AP2, ZBTB1, ZNF217, SACS, CDK14, SLMAP, THUMPD1, NCOA2, ANKRD12, SMG1, IPO8, HSDL2, KLHL28, CLASP1, SLC39A10, IREB2, ZNF12, EIF4G3, DLG1, ZFP30, ZFP91, OSBPL8, ZC3H14, NIN, CCDC43

Transcription factor: EEA1 (early endosome antigen 1)
